Transcription factor: CEBPZ (CCAAT enhancer binding protein zeta)
Species: Homo sapiens
Database: ChEA3 tissue library, muscle
Content: genes co-expressed with the factor in samples of this tissue

Co-expressed genes (300):
CWC22, PUS7, UTP23, NAA15, NOC3L, MAK16, ORC3, TMEM209, TGS1, PPIG, POLR1F, TFAM, WDR3, BCCIP, ZC3H15, ZNF569, ESF1, NOL8, TBC1D31, PMS1, ZHX1, GTF3C3, RPF2, TATDN1, CCDC138,
POLR1B, NUP35, ZW10, ZBTB35, WDR75, NSMCE2, WDR12, RSL1D1, ODR4, ZNF146, NUP54, FAM133B, GLMN, ALKBH8, DDX46, CWF19L2, NOL10, PHF14, MYNN, TAF2, ING3, RBBP5, CCDC18, DNAJC2, ZNF484,
LRIF1, DDX20, CRNKL1, PRPF4, UPF2, NUP88, DHX29, UTP6, SRFBP1, NOL11, FAM204A, FIGNL1, HNRNPA1P5, WRN, AHCTF1, COPS3, FASTKD2, EIF2A, AC009961.2, UBA2, RPL10P5, SUV39H2, PPIAP31, UTP15, DBF4,
UTP20, RP11-156F23.2, RPS11P7, MTBP, EDRF1, TYW3, RPS4XP8, MTREX, U2SURP, DSCC1, RPS2P35, SNRNP40, THAP5, SASS6, MAGEA11, RPL5P5, PRELID3B, RPL12P13, PALB2, KRR1, DDX10, ZNF143, PTMAP2, BRIX1, CYRIB,
RPSAP61, ASNSD1, NIFK, MPHOSPH10, MESTP3, RPL7AP58, MNAT1, SMC3, HNRNPA1P2, RPL17P26, NUP107, WARS2, RPL12P38, EEF1AKMT2, ARMCX5, ZBTB11, AC004129.9, PRAME, MRPS22, RPSAP19, HMGB1P13, INTS13, MED30, NPM1P39, PTMAP3,
NHEJ1, EEF1A1P33, ZNF227, RIOK2, FOXN2, NACA4P, CT45A2, EXOSC2, HORMAD1, CXorf49, CXorf49B, ZNF35, HNRNPA1P38, RPL5P3, CIMIP2A, ORC2, XAGE1B, RP11-312J18.3, HSPD1P2, RP11-159H22.1, WDR43, SNX18P14, CEP295, ORC5, RPL13P,
RP11-307P22.1, HNRNPA1P22, RBMXL1, NKAPD1, CDC40, RP11-124D9.1, MAGEA6, RP3-486D24.1, DSCR8, XAGE1A, GATC, RP11-941H19.2, LYAR, DSCR4, TNPO3, RP11-325P15.2, GAGE2A, RPL5P22, LSG1, EIF2S1, CBX3P1, RP11-956J14.2, CCDC59, TTI1, XRCC6P4,
HNRNPA1P52, HNRNPA1P30, RPL23AP2, AC002310.17, TIPIN, RP4-595K12.1, RPS10P28, ZNF420, C8orf76, NPM1P41, TOPORS, NAP1L4P3, MTERF1, HNRNPA1P64, SMC2, CTD-2013N17.1, RPS3AP44, RP3-375P9.2, NAE1, HNRNPA3P14, AC103563.3, PRPF38A, CTAG1B, CNOT9, HSPD1,
ZFAND1, ZNF14, FAR2, AP1AR, RPL7P10, TRMT10C, COIL, MRPL50, PAK1IP1, CT45A8, SETSIP, RP11-752G15.4, RP11-449H3.3, MED15P1, DNAJA2, MIER3, AC073610.5, HAT1, RPL5P12, CTAG1A, RP11-745A24.2, SLC25A5P2, RP11-452G18.1, EIF2S2P2, WAPL,
MAGEA2B, GNL2, UBE2MP1, RPL29P7, NXF2, AC073464.11, GS1-21A4.2, TEX10, RP11-494M8.1, RPS3AP9, GTPBP4, CTD-2090I13.3, RBM27, ATAD2, THUMPD3, MED6, HNRNPA1P65, MESTP4, GAGE1, RPL36A-HNRNPH2, CLNS1A, SET, RPL23AP63, RPL14P3, XRCC6P3,
NPM1P31, HNRNPA1P39, HNRNPA3P6, LARP7, TSLIG2, DDX21, NKX6-3, RBBP4P4, TLL2, CNOT10, LDHBP2, GPBP1, KLRC3, KLRC2, RP11-386G11.11, GAGE12J, PSMD12, MCM8, AC073900.4, METAP2, LARP4, RRP15, RP11-433A19.2, RP3-337H4.6, RSBN1L,
RBBP4P5, RP11-79L9.2, PPIAP11, RP11-533F5.2, RP11-402P6.12, CTAG2, ZZZ3, ACTG1P15, AC109815.2, COPS2, ZNF184, ELP3, CCNT1, H2AC1, VAX1, CCT5P2, HNRNPA3P4, TUBBP6, ABRAXAS2, SNW1, HNRNPA3P3, CEACAM21, NF1P4, LHFPL3, TUBA3E
